GO0032863 activation of rac gtpase activity
Homo sapiens, miEAA, miRWalk GO mature

microRNAs (26):
hsa-miR-1226-3p hsa-miR-30a-5p hsa-miR-192-5p hsa-miR-744-5p hsa-miR-21-5p hsa-miR-1307-3p hsa-miR-93-3p hsa-miR-193b-3p hsa-miR-766-3p hsa-miR-96-5p hsa-miR-769-3p hsa-miR-16-5p hsa-miR-124-3p hsa-miR-186-5p hsa-miR-215-5p hsa-let-7b-5p hsa-miR-30c-5p hsa-miR-877-3p hsa-miR-940 hsa-miR-296-5p hsa-miR-34a-5p hsa-miR-26b-5p hsa-miR-27a-3p hsa-miR-615-3p hsa-miR-222-3p
hsa-miR-132-3p
